# Dentinogenesis imperfecta limited to primary teeth

Organism: Homo sapiens
Source: Human Phenotype Ontology gene annotations

Developmental dysplasia of dentin affecting only the primary dentition.

Genes with this phenotype in their diseases (1):
- DSPP (dentin sialophosphoprotein): dentin dysplasia type II (OMIM:125420, 7/7)

Identifier: HP:0011060
Synonyms: Dentinogenesis imperfecta of baby teeth
Parent terms: is a Dentinogenesis imperfecta
